oxidation-dependent protein catabolic process
Canis lupus familiaris, Gene Ontology annotations

The chemical reactions and pathways resulting in the breakdown of a protein or peptide by hydrolysis of its peptide bonds, initiated by the oxidation of one or more amino acid residues in the protein.

Identifier: GO:0070407
Synonyms: oxidation-dependent protein breakdown; oxidation-dependent protein catabolism; oxidation-dependent protein degradation; oxidation-dependent proteolysis; oxidized protein catabolic process
Parent terms: is a modification-dependent protein catabolic process
Aspect: biological process
Evidence codes: IEA electronic annotation

Genes annotated directly (1):
- LONP1 (lon peptidase 1, mitochondrial): involved in, IEA
